RNA transport
Arabidopsis thaliana, Gene Ontology annotations

The directed movement of RNA, ribonucleic acids, into, out of or within a cell, or between cells, by means of some agent such as a transporter or pore.

Identifier: GO:0050658
Parent terms: is a nucleic acid transport; is a establishment of RNA localization
Child terms with annotated genes: RNA import into nucleus (1); RNA export from nucleus (49); RNA import into mitochondrion (2); mRNA transport (39); snRNA transport (2); tRNA transport (4); miRNA transport (8)
Aspect: biological process
Evidence codes: IDA direct assay

Genes annotated directly (4):
- CCR1: involved in, IDA PMID:31812689
- GR-RBP2 (glycine-rich RNA-binding protein 2): involved in, IDA PMID:31812689
- GRP4 (glycine-rich RNA-binding protein 4): involved in, IDA PMID:31812689
- GRP7 (cold, circadian rhythm, and rna binding 2): involved in, IDA PMID:31812689

Further genes annotated to more specific terms (54):
ABH1, ALY4, AT1G10390, AT1G59660, AT1G63540, AT1G66260, AT2G05120, AT2G21690, AT2G41620, AT3G14120, AT3G20430, AT3G27100, AT3G49560, AT3G57350, AT4G05523, AT4G23910, AT4G24880, AT4G32910, AT4G38760, AT5G02530, AT5G24650, AT5G59950, CBP20, CTEXP, DSS1(I),
DSS1(V), DWA1, EER5, EMB2766, GLE1, GR-RBP1, HST, LNO1, LOS4, MOS11, MOS7, NTL, NUA, NUP1, NUP155, PSD, RAE1, RAN-1, RAN2, RAN3, RAN4, SAC3B, SAC3C, SAR1, TEX1,
THO1, THO2, THO5, THO7
